Regulation of p38-alpha and p38-beta
Rattus norvegicus, NCI-Nature Pathway Interaction Database, Enrichment Map gene sets

Note: members projected from human orthologs

Genes (27):
- Blk (BLK proto-oncogene, Src family tyrosine kinase)
- Dusp1 (dual specificity phosphatase 1)
- Dusp10 (dual specificity phosphatase 10)
- Dusp16 (dual specificity phosphatase 16)
- Dusp8 (dual specificity phosphatase 8)
- Fgr (FGR proto-oncogene, Src family tyrosine kinase)
- Fyn (FYN proto-oncogene, Src family tyrosine kinase)
- Hck (HCK proto-oncogene, Src family tyrosine kinase)
- Lck (LCK proto-oncogene, Src family tyrosine kinase)
- Lyn (LYN proto-oncogene, Src family tyrosine kinase)
- Map2k3 (mitogen activated protein kinase kinase 3)
- Map2k4 (mitogen activated protein kinase kinase 4)
- Map2k6 (mitogen-activated protein kinase kinase 6)
- Map3k12 (mitogen activated protein kinase kinase kinase 12)
- Map3k3 (mitogen activated protein kinase kinase kinase 3)
- Mapk11 (mitogen-activated protein kinase 11)
- Mapk14 (mitogen activated protein kinase 14)
- Pak1 (p21 (RAC1) activated kinase 1)
- Pak2 (p21 (RAC1) activated kinase 2)
- Pak3 (p21 (RAC1) activated kinase 3)
- Rac1 (Rac family small GTPase 1)
- Rala (RAS like proto-oncogene A)
- Ralb (RAS like proto-oncogene B)
- Ripk1 (receptor interacting serine/threonine kinase 1)
- Src (SRC proto-oncogene, non-receptor tyrosine kinase)
- Traf6 (TNF receptor associated factor 6)
- Yes1 (YES proto-oncogene 1, Src family tyrosine kinase)
